Organism: Escherichia coli K-12
Source: Gene Ontology annotations
Aspect: cellular component
Evidence codes: IBA biological aspect of ancestor; IPI physical interaction

Genes annotated directly (4):
- mfd (transcription-repair coupling factor): part of, IPI PMID:22331906
- sbcC (ATP-dependent structure-specific DNA nuclease - SbcC subunit): part of, IPI PMID:9242643; IBA
- sbcD (ATP-dependent structure-specific DNA nuclease - SbcD subunit): part of, IPI PMID:9242643
- uvrA (UvrABC excision nuclease subunit A): part of, IPI PMID:22331906

Further genes annotated to more specific terms (4):
uvrB, mutS, cho, uvrC

GO term: DNA repair complex
A protein complex involved in DNA repair processes including direct reversal, base excision repair, nucleotide excision repair, photoreactivation, bypass, double-strand break repair pathway, and mismatch repair pathway.
Identifier: GO:1990391
Synonyms: DNA damage repair complex
Parent terms: is a catalytic complex
Child terms with annotated genes: excinuclease repair complex (4); MutS complex (1)
